# Macrophage, Blood

Organism: Homo sapiens
Source: CellMarker 2.0
Tissue: Blood
Condition: normal

Marker genes (35):
- SPP1 (secreted phosphoprotein 1): review (PMID 32003464)
- S100A12 (S100 calcium binding protein A12): review (PMID 34603283)
- CD86 (CD86 molecule): experiment (PMID 35136934)
- CD9 (CD9 molecule): review (PMID 32003464)
- CTSB (cathepsin B): review (PMID 32003464)
- ITGAM (integrin subunit alpha M): experiment (PMID 35136934)
- FCGR3A (Fc gamma receptor IIIa): reported as CD16; experiment (PMID 32816392, 35136934)
- GBP1 (guanylate binding protein 1): experiment (PMID 33472616)
- LGALS3 (galectin 3): review (PMID 32003464)
- YAP1 (Yes1 associated transcriptional regulator): reported as YAP; experiment (PMID 33277245)
- PLAUR (plasminogen activator, urokinase receptor): reported as CD87; review (PMID 34777349)
- OSM (oncostatin M): review (PMID 34603283)
- MSR1 (macrophage scavenger receptor 1): reported as CD204; review (PMID 31319228)
- LIN28B (lin-28 RNA binding posttranscriptional regulator B): experiment (PMID 33989517)
- CD83 (CD83 molecule): experiment (PMID 34128959)
- IL18 (interleukin 18): review (PMID 34603283)
- CD33 (CD33 molecule): experiment (PMID 33959124)
- CD40 (CD40 molecule): experiment (PMID 33471078)
- CD14 (CD14 molecule): experiment (PMID 30746468, 32816392, 33593977, 33790912, 33959124, 35136934)
- F4/80: experiment (PMID 33277245)
- ITGAL (integrin subunit alpha L): reported as CD11A; experiment (PMID 33471078)
- fatty acid binding protein 4: experiment (PMID 33471078)
- CD68 (CD68 molecule): experiment (PMID 31003930, 34591794, 35136934)
- MARCO (macrophage receptor with collagenous structure): experiment (PMID 32723919)
- CD274 (CD274 molecule): experiment (PMID 33471078)
- TREM2 (triggering receptor expressed on myeloid cells 2): review (PMID 32003464)
- MRC1 (mannose receptor C-type 1): reported as CD206; review (PMID 31319228)
- TGF-α: review (PMID 34603283)
- CD19 (CD19 molecule): experiment (PMID 30746468)
- CD163 (CD163 molecule): experiment (PMID 33452871, 33471078, 33765436, 35136934); review (PMID 31319228, 34893640, 35048186)
- LYS: experiment (PMID 31968262)
- DHRS9 (dehydrogenase/reductase 9): experiment (PMID 34525349)
- ITGAX (integrin subunit alpha X): reported as CD11C; experiment (PMID 33471078)
- IL10 (interleukin 10): reported as IL-10; experiment (PMID 34893640)
- ADGRE1 (adhesion G protein-coupled receptor E1): experiment (PMID 32723919)

Cell Ontology: CL:0000235
Papers: Multiplexed enrichment and genomic profiling of peripheral blood cells reveal subset-specific immune signatures. Science advances 2019 (PMID 30746468) | Emergence of human infection with Jingmen tick virus in China: A retrospective study. EBioMedicine 2019 (PMID 31003930) | Circulating Hybrid Cells Join the Fray of Circulating Cellular Biomarkers. Cellular and molecular gastroenterology and hepatology 2019 (PMID 31319228) | Memory B Cell Activation, Broad Anti-influenza Antibodies, and Bystander Activation Revealed by Single-Cell Transcriptomics. Cell reports 2020 (PMID 31968262) | Macrophage subsets in atherosclerosis as defined by single-cell. The Journal of pathology 2020 (PMID 32003464) | Interactions of Monocytes, HIV, and ART Identified by an Innovative scRNAseq Pipeline: Pathways to Reservoirs and HIV-Associated Comorbidities. mBio 2020 (PMID 32723919) | Monocytopenia, monocyte morphological anomalies and hyperinflammation characterise severe COVID-19 in type 2 diabetes. EMBO molecular medicine 2020 (PMID 32816392) | YAP-mediated mechanotransduction tunes the macrophage inflammatory response. Science advances 2020 (PMID 33277245)
